# GOMF_RNA_POLYMERASE_II_TRANSCRIPTION_REGULATORY_REGION_SEQUENCE_SPECIFIC_DNA_BINDING

Organism: Mus musculus
Source: MSigDB 2026.2.Mm, GO molecular function

RNA polymerase II transcription regulatory region sequence-specific DNA binding

Members (1154):
2010315B03Rik, 2610008E11Rik, 4930522L14Rik, 5730507C01Rik, A430033K04Rik, Actn4, Adnp, Aebp1, Ago1, Ahr, Aire, Alx1, Alx3, Alx4, App, Ar, Arnt, Arnt2, Arx, Ascl1, Ascl2, Ascl3, Ascl4, Ascl5, Atf1,
Atf2, Atf3, Atf4, Atf5, Atf6, Atf6b, Atf7, Atoh1, Atoh7, Atoh8, Atxn3, AU041133, B020011L13Rik, Bach1, Bach2, Barhl1, Barhl2, Barx1, Barx2, Batf, Batf2, Batf3, Bbx, BC024063, Bcl11a,
Bcl11b, Bcl6, Bcl6b, Bcor, Bhlha15, Bhlha9, Bhlhe22, Bhlhe23, Bhlhe40, Bhlhe41, Blvra, Bmal1, Bmal2, Bsx, Calcoco1, Carf, Casz1, Cc2d1a, Cc2d1b, Ccar1, Cdc5l, Cdc5lrt8, Cdc5lrt9, Cdk9, Cdx1,
Cdx2, Cdx4, Cebpa, Cebpb, Cebpd, Cebpe, Cebpg, Chaer1, Chd2, Chd7, Ciart, Cic, Clock, Creb1, Creb3, Creb3l1, Creb3l2, Creb3l3, Creb3l4, Creb5, Crebbp, Crebrf, Crem, Crx, Cry1,
Ctcf, Ctcfl, Cux1, Cux2, Dach1, Dach2, Dbp, Ddit3, Ddn, Deaf1, Dhx36, Dhx9, Dlx1, Dlx2, Dlx3, Dlx4, Dlx5, Dlx6, Dmbx1, Dmrt1, Dmrt2, Dmrt3, Dmrta1, Dmrta2, Dmrtb1,
Dmtf1, Dnmt3a, Drgx, Duxf3, Duxf4, E2f1, E2f2, E2f3, E2f4, E2f5, E2f6, E2f7, E2f8, E4f1, Ebf1, Ebf2, Ebf3, Ebf4, Eef1d, Egr1, Egr2, Egr3, Egr4, Ehf, Ehmt2,
Elf1, Elf3, Elf4, Elf5, Elk1, Elk3, Elk4, Emx1, Emx2, En1, En2, Eno1, Eomes, Ep300, Epas1, Erg, Esr1, Esr2, Esrra, Esrrb, Esrrg, Esx1, Ets1, Ets2, Etv1,
Etv2, Etv3, Etv4, Etv5, Etv6, Evx1, Evx2, Ezh2, Ferd3l, Fev, Fezf1, Fezf2, Figla, Fli1, Fos, Fosb, Fosl1, Fosl2, Foxa1, Foxa2, Foxa3, Foxb1, Foxb2, Foxc1, Foxc2,
Foxd1, Foxd2, Foxd3, Foxd4, Foxe1, Foxe3, Foxf1, Foxf2, Foxi1, Foxi2, Foxj1, Foxj2, Foxj3, Foxk1, Foxk2, Foxl1, Foxl2, Foxl3, Foxm1, Foxo1, Foxo3, Foxo4, Foxo6, Foxp1, Foxp2,
Foxp3, Foxp4, Foxq1, Foxs1, Fubp1, Gabpa, Gata1, Gata2, Gata3, Gata4, Gata5, Gata6, Gbx1, Gbx2, Gcm1, Gcm2, Gfi1, Gfi1b, Gli1, Gli2, Gli3, Glis1, Glis2, Glis3, Gm10033,
Gm10778, Gm12258, Gm14322, Gm14325, Gm14399, Gm14401, Gm14403, Gm14418, Gm14443, Gm14444, Gm15446, Gm17655, Gm21411, Gm2381, Gm32687, Gm35315, Gm3604, Gm45871, Gm4924, Gm5141, Gm614, Gm6871, Gm7072, Gm7324, Gmeb1,
Gmeb2, Grhl1, Grhl2, Grhl3, Gsc, Gsc2, Gsx1, Gtf2a1, Gtf2a1l, Gtf2b, Gtf2ird1, Gzf1, H2az1, Hand1, Hand2, Hbp1, Hcfc1, Hdac1, Hdac2, Hdac4, Hdac5, Hdac6, Hdgf, Hdx, Helt,
Hes1, Hes2, Hes3, Hes5, Hes6, Hes7, Hesx1, Hey1, Hey2, Heyl, Hhex, Hif1a, Hif3a, Hinfp, Hivep1, Hivep2, Hivep3, Hlf, Hmga1, Hmga2, Hmx1, Hmx2, Hmx3, Hnf1a, Hnf1b,
Hnf4a, Hnf4g, Hnrnpu, Hoxa1, Hoxa10, Hoxa11, Hoxa13, Hoxa2, Hoxa3, Hoxa4, Hoxa5, Hoxa6, Hoxa7, Hoxa9, Hoxb1, Hoxb13, Hoxb2, Hoxb3, Hoxb4, Hoxb5, Hoxb6, Hoxb7, Hoxb8, Hoxb9, Hoxc10,
Hoxc11, Hoxc13, Hoxc4, Hoxc5, Hoxc6, Hoxc8, Hoxc9, Hoxd1, Hoxd10, Hoxd11, Hoxd13, Hoxd3, Hoxd4, Hoxd8, Hoxd9, Hsf1, Hsf2, Hsf3, Hsf4, Hsf5, Ikzf1, Ikzf2, Ikzf3, Ikzf4, Ikzf5,
Insm1, Insm2, Irf1, Irf2, Irf3, Irf4, Irf5, Irf6, Irf7, Irf8, Irf9, Irx1, Irx2, Irx3, Irx4, Irx5, Irx6, Isl1, Isx, Jdp2, Jun, Junb, Jund, Kat2b, Kcnh8,
Kcnip3, Kdm1a, Kdm2b, Kdm6a, Kdm6b, Klf1, Klf10, Klf11, Klf12, Klf13, Klf14, Klf15, Klf16, Klf17, Klf2, Klf3, Klf4, Klf5, Klf6, Klf7, Klf8, Klf9, Lef1, Lhx1, Lhx2,
Lhx3, Lhx4, Lhx5, Lhx6, Lhx8, Lhx9, Litaf, Lmx1a, Lmx1b, Lrrfip1, Lyl1, Macroh2a1, Macroh2a2, Maf, Mafa, Mafb, Maff, Mafg, Mafk, Max, Maz, Mecom, Med1, Med12, Mef2a,
Mef2b, Mef2c, Mef2d, Meis1, Meis2, Meis3, Meox1, Meox2, Mesp1, Mesp2, Mga, Mir208b, Mitf, Mixl1, Mkx, Mlx, Mlxip, Mlxipl, Mnt, Msc, Msgn1, Msx1, Msx2, Msx3, Mta1,
Mtf1, Mtf2, Muc1, Mxd1, Mxd3, Mxd4, Mxi1, Myb, Mybbp1a, Mybl1, Mybl2, Myc, Mycl, Mycn, Mycs, Myef2, Myf5, Myf6, Mynn, Myod1, Myog, Mypop, Myt1, Myt1l, Mzf1,
Nacc1, Nacc2, Nanog, Ncoa1, Ncoa2, Ncoa3, Ncor1, Neurod1, Neurod2, Neurod4, Neurod6, Neurog1, Neurog2, Neurog3, Nfat5, Nfatc1, Nfatc2, Nfatc3, Nfatc4, Nfe2, Nfe2l1, Nfe2l2, Nfe2l3, Nfia, Nfib,
Nfic, Nfil3, Nfix, Nfkb1, Nfkb2, Nfkbiz, Nfx1, Nfxl1, Nfya, Nfyb, Nfyc, Nhlh1, Nhlh2, Nkrf, Nkx1-1, Nkx1-2, Nkx2-1, Nkx2-2, Nkx2-3, Nkx2-4, Nkx2-5, Nkx2-6, Nkx2-9, Nkx3-1, Nkx3-2,
Nkx6-1, Nkx6-2, Nkx6-3, Nlrc5, Nme1, Nobox, Noto, Npas1, Npas2, Npas3, Npas4, Nr1d1, Nr1d2, Nr1h2, Nr1h3, Nr1h4, Nr1h5, Nr1i2, Nr1i3, Nr2c1, Nr2c2, Nr2e1, Nr2e3, Nr2f1, Nr2f2,
Nr2f6, Nr3c1, Nr3c2, Nr4a1, Nr4a2, Nr4a3, Nr5a1, Nr5a2, Nr6a1, Nrf1, Nrip1, Nrl, Nsd1, Obox1, Obox2, Obox3, Obox5, Obox6, Obox7, Obox8, Ogg1, Olig1, Olig2, Olig3, Onecut1,
Onecut2, Onecut3, Osr1, Osr2, Otp, Otx1, Otx2, Ovol1, Ovol2, Ovol3, Patz1, Pax1, Pax2, Pax3, Pax4, Pax5, Pax6, Pax7, Pax8, Pax9, Pbx1, Pbx2, Pbx3, Pbx4, Pdx1,
Peg3, Per1, Per2, Pgr, Phox2a, Phox2b, Pitx1, Pitx2, Pitx3, Pknox1, Pknox2, Plag1, Plagl1, Platr25, Pou1f1, Pou2f1, Pou2f2, Pou2f3, Pou3f1, Pou3f2, Pou3f3, Pou3f4, Pou4f1, Pou4f2, Pou4f3,
Pou5f1, Pou5f2, Pou6f1, Pou6f2, Ppara, Ppard, Pparg, Prdm1, Prdm11, Prdm14, Prdm15, Prdm16, Prdm2, Prdm4, Prdm5, Preb, Prmt5, Prop1, Prox1, Prox2, Prrx1, Prrx2, Ptf1a, Pura, Purb,
Purg, Rad23b, Rara, Rarb, Rarg, Rax, Rb1, Rbak, Rbbp4, Rbl1, Rbl2, Rbmx, Rbmxl1, Rbpj, Rbpjl, Rel, Rela, Relb, Repin1, Rest, Rex2, Rfx1, Rfx2, Rfx3, Rfx4,
Rfx5, Rfx6, Rfx7, Rfx8, Rfxank, Rfxap, Rhox13, Rora, Rorb, Rorc, Rps3, Rreb1, Runx1, Runx2, Runx3, Ruvbl2, Rxra, Rxrb, Rxrg, Safb, Sall2, Sars1, Satb1, Satb2, Scrt1,
Scrt2, Scx, Sim1, Sim2, Sirt1, Six1, Six2, Six3, Six4, Six5, Six6, Ski, Skil, Skor1, Skor2, Smad1, Smad2, Smad3, Smad4, Smad5, Smad9, Smarca4, Smyd3, Snai1, Snai2,
Snai3, Snapc3, Snapc4, Sohlh1, Sohlh2, Sox1, Sox10, Sox11, Sox12, Sox13, Sox14, Sox15, Sox17, Sox18, Sox2, Sox21, Sox3, Sox30, Sox4, Sox5, Sox6, Sox7, Sox8, Sox9, Sp1,
Sp2, Sp3, Sp4, Sp5, Sp6, Sp7, Sp8, Sp9, Spi1, Spib, Spic, Spz1, Srebf1, Srebf2, Srf, Sry, St18, Stat1, Stat2, Stat3, Stat4, Stat5a, Stat5b, Stat6, Stk16,
Stox1, Stox2, Sub1, Suv39h1, Suv39h2, Suz12, T, Taf1, Tal1, Tal2, Tardbp, Tbp, Tbpl1, Tbr1, Tbx1, Tbx10, Tbx15, Tbx18, Tbx19, Tbx2, Tbx20, Tbx21, Tbx22, Tbx3, Tbx4,
Tbx5, Tbx6, Tcf12, Tcf15, Tcf21, Tcf23, Tcf24, Tcf3, Tcf4, Tcf7, Tcf7l1, Tcf7l2, Tcfl5, Tead1, Tead2, Tead3, Tead4, Tef, Tet1, Tet3, Tfap2a, Tfap2b, Tfap2c, Tfap2d, Tfap2e,
Tfap4, Tfcp2, Tfcp2l1, Tfdp1, Tfdp2, Tfe3, Tfeb, Tfec, Tgif1, Tgif2, Thap1, Thap11, Thra, Thrap3, Thrb, Top1, Trim24, Trp53, Trp63, Trp73, Trps1, Twist1, Twist2, Ubp1, Usf1,
Usf2, Usf3, Usp3, Uty, Vax1, Vax2, Vdr, Vezf1, Vsx2, Wbp2, Wiz, Wt1, Xbp1, Yap1, Ybx3, Yy1, Yy2, Zbed3, Zbed4, Zbtb1, Zbtb10, Zbtb11, Zbtb12, Zbtb14, Zbtb16,
Zbtb17, Zbtb2, Zbtb20, Zbtb22, Zbtb24, Zbtb25, Zbtb32, Zbtb33, Zbtb34, Zbtb4, Zbtb41, Zbtb43, Zbtb45, Zbtb46, Zbtb49, Zbtb5, Zbtb6, Zbtb7a, Zbtb7b, Zbtb7c, Zbtb8a, Zbtb9, Zc3h8, Zeb1, Zeb2,
Zfat, Zfhx2, Zfhx3, Zfhx4, Zfp1, Zfp1004, Zfp1006, Zfp1007, Zfp1010, Zfp105, Zfp110, Zfp12, Zfp120, Zfp128, Zfp13, Zfp131, Zfp14, Zfp141, Zfp143, Zfp146, Zfp148, Zfp160, Zfp169, Zfp182, Zfp184,
Zfp2, Zfp202, Zfp212, Zfp213, Zfp217, Zfp219, Zfp236, Zfp239, Zfp24, Zfp260, Zfp263, Zfp266, Zfp275, Zfp276, Zfp277, Zfp28, Zfp280c, Zfp280d, Zfp281, Zfp282, Zfp287, Zfp296, Zfp3, Zfp30, Zfp322a,
Zfp329, Zfp334, Zfp335, Zfp345, Zfp352, Zfp354a, Zfp354b, Zfp354c, Zfp358, Zfp362, Zfp366, Zfp367, Zfp369, Zfp37, Zfp382, Zfp383, Zfp384, Zfp386, Zfp39, Zfp395, Zfp408, Zfp41, Zfp410, Zfp418, Zfp42,
Zfp426, Zfp433, Zfp442, Zfp46, Zfp472, Zfp493, Zfp507, Zfp512b, Zfp513, Zfp516, Zfp523, Zfp524, Zfp534, Zfp536, Zfp54, Zfp551, Zfp558, Zfp563, Zfp568, Zfp57, Zfp575, Zfp58, Zfp580, Zfp582, Zfp583,
Zfp59, Zfp597, Zfp599, Zfp607b, Zfp612, Zfp616, Zfp626, Zfp628, Zfp637, Zfp639, Zfp641, Zfp644, Zfp647, Zfp648, Zfp652, Zfp655, Zfp664, Zfp667, Zfp668, Zfp672, Zfp683, Zfp688, Zfp689, Zfp69, Zfp691,
Zfp692, Zfp697, Zfp704, Zfp707, Zfp708, Zfp710, Zfp711, Zfp712, Zfp715, Zfp74, Zfp740, Zfp746, Zfp747l1, Zfp750, Zfp758, Zfp764, Zfp764l1, Zfp768, Zfp775, Zfp784, Zfp809, Zfp81, Zfp811, Zfp82, Zfp820,
Zfp821, Zfp825, Zfp846, Zfp850, Zfp853, Zfp865, Zfp867, Zfp871, Zfp873, Zfp879, Zfp882, Zfp90, Zfp92, Zfp930, Zfp931, Zfp932, Zfp934, Zfp937, Zfp942, Zfp944, Zfp946, Zfp949, Zfp950, Zfp951, Zfp952,
Zfp955b, Zfp960, Zfp961, Zfp963, Zfp97, Zfp971, Zfp976, Zfp977, Zfp978, Zfp979, Zfp980, Zfp981, Zfp982, Zfp983, Zfp984, Zfp985, Zfp988, Zfp989, Zfp990, Zfp992, Zfp993, Zfp994, Zfp995, Zfp998, Zfx,
Zgpat, Zhx3, Zic1, Zic2, Zic3, Zic4, Zic5, Zik1, Zkscan1, Zkscan14, Zkscan16, Zkscan17, Zkscan2, Zkscan3, Zkscan4, Zkscan5, Zkscan6, Zkscan7, Zscan10, Zscan12, Zscan2, Zscan20, Zscan21, Zscan26, Zscan4b,
Zscan4c, Zscan4d, Zscan4e, Zscan4f

Exact source: GO:0000977
